Organism: Homo sapiens
Source: Enrichr library lncHUB lncRNA Co-Expression
Set type: genes whose expression correlates most with the named gene across public RNA-seq samples
Resource: https://amp.pharm.mssm.edu/lnchub/

Genes (100):
TIGD6, CAMKK2, AUH, MIA3, FAAH, DHRS7, PABPC1L2B, TMEM192, PPP3CA, STEAP2, ARHGAP6, ZNF615, FOXA1, RWDD2A, KIAA0319L, SORD, TMPRSS2, ACACA, TRPV6, ARFGEF3, NEDD4L, ZNF613, CCDC125, ALDH1A3, TUT7,
KLK4, HOXB13, ZNF813, ANO7, GALNT7, CCNG2, PDLIM5, ZNF350, PDE9A, RAB3B, TESK2, CHRNA2, KLK3, PMEPA1, NWD1, COQ7, TRPM4, TRIM36, TRPM8, CHRM1, CREB3L4, CAB39L, ENTPD5, FAM174B, SIM2,
SLC45A3, ZNF761, PABPC1L2A, DMXL1, MIPEP, NAAA, AR, PGM3, TMEM210, SEL1L, GOLM1, ARHGEF38, BEND4, RNF41, SLC30A4, CPNE4, SEC22C, OR51E2, MIOS, RDH11, PLPP6, SH3RF1, TRIM68, DOP1B, TTC6,
CDYL2, YIPF1, HLCS, STEAP1, SPDEF, TSPAN1, ARFIP2, TXNDC16, PRAC1, SYNJ2BP, PHOSPHO2, NKX3-1, TMEM268, SYT7, ERGIC1, FBXO25, ADRB1, MCCC2, PLA2G12A, PNPLA7, NAALADL2, CANT1, PCNX4, ABCC4, PPM1H

Set: LINC02343
